Organism: Homo sapiens
Source: Harmonizome dataset TargetScan Predicted Conserved microRNA Targets
Set type: microRNA
Association: target gene-microRNA associations predicted using conserved miRNA seed sequences
Measurement: association by computational motif search

Genes (115):
- TSFM (Ts translation elongation factor, mitochondrial)
- OXCT1 (3-oxoacid CoA-transferase 1)
- PLPPR5 (phospholipid phosphatase related 5)
- ZYG11B (zyg-11 family member B, cell cycle regulator)
- SREK1 (splicing regulatory glutamic acid and lysine rich protein 1)
- CNOT2 (CCR4-NOT transcription complex subunit 2)
- PTN (pleiotrophin)
- MGAT3 (beta-1,4-mannosyl-glycoprotein 4-beta-N-acetylglucosaminyltransferase)
- USP48 (ubiquitin specific peptidase 48)
- PON1 (paraoxonase 1)
- DNM3 (dynamin 3)
- SEPTIN7 (septin 7)
- CDH11 (cadherin 11)
- PDLIM1 (PDZ and LIM domain 1)
- PARP14 (poly(ADP-ribose) polymerase family member 14)
- PHLDA1 (pleckstrin homology like domain family A member 1)
- SMIM21 (small integral membrane protein 21)
- R3HDM1 (R3H domain containing 1)
- RNF157 (ring finger protein 157)
- FAM20A (FAM20A golgi associated secretory pathway pseudokinase)
- HAPSTR1 (HUWE1 associated protein modifying stress responses)
- YIPF5 (Yip1 domain family member 5)
- TMEM139 (transmembrane protein 139)
- DNMT3A (DNA methyltransferase 3 alpha)
- AOPEP (aminopeptidase O (putative))
- MTCP1 (mature T cell proliferation 1)
- PAQR9 (progestin and adipoQ receptor family member 9)
- WNT11 (Wnt family member 11)
- NAMPT (nicotinamide phosphoribosyltransferase)
- SOX5 (SRY-box transcription factor 5)
- TMEM37 (transmembrane protein 37)
- PDCD6IP (programmed cell death 6 interacting protein)
- GPR85 (G protein-coupled receptor 85)
- DDA1 (DET1 and DDB1 associated 1)
- CASR (calcium sensing receptor)
- SPOPL (speckle type BTB/POZ protein like)
- TMEM65 (transmembrane protein 65)
- PDE3B (phosphodiesterase 3B)
- ATP2B1 (ATPase plasma membrane Ca2+ transporting 1)
- CELF2 (CUGBP Elav-like family member 2)
- PLEKHA8 (pleckstrin homology domain containing A8)
- ERBB4 (erb-b2 receptor tyrosine kinase 4)
- GAPVD1 (GTPase activating protein and VPS9 domains 1)
- CTDSPL2 (CTD small phosphatase like 2)
- ONECUT1 (one cut homeobox 1)
- SANBR (SANT and BTB domain regulator of CSR)
- IFNLR1 (interferon lambda receptor 1)
- NIT1 (nitrilase 1)
- MAST4 (microtubule associated serine/threonine kinase family member 4)
- TIMM8A (translocase of inner mitochondrial membrane 8A)
- SERP2 (stress associated endoplasmic reticulum protein family member 2)
- DNAJA2 (DnaJ heat shock protein family (Hsp40) member A2)
- DPYSL2 (dihydropyrimidinase like 2)
- CREBZF (CREB/ATF bZIP transcription factor)
- TSC22D3 (TSC22 domain family member 3)
- NMNAT3 (nicotinamide nucleotide adenylyltransferase 3)
- ZBED4 (zinc finger BED-type containing 4)
- NMT2 (N-myristoyltransferase 2)
- GGA3 (golgi associated, gamma adaptin ear containing, ARF binding protein 3)
- LMO4 (LIM domain only 4)
- ZFYVE1 (zinc finger FYVE-type containing 1)
- NPR3 (natriuretic peptide receptor 3)
- SHB (SH2 domain containing adaptor protein B)
- MID1 (midline 1)
- PDGFA (platelet derived growth factor subunit A)
- SMARCA5 (SNF2 related chromatin remodeling ATPase 5)
- TARDBP (TAR DNA binding protein)
- ICA1L (islet cell autoantigen 1 like)
- SENP1 (SUMO specific peptidase 1)
- DTX4 (deltex E3 ubiquitin ligase 4)
- MIER3 (MIER family member 3)
- ZNF609 (zinc finger protein 609)
- HDAC9 (histone deacetylase 9)
- ZNF608 (zinc finger protein 608)
- CCM2L (CCM2 like scaffold protein)
- UHMK1 (U2AF homology motif kinase 1)
- AMMECR1L (AMMECR1 like)
- OTP (orthopedia homeobox)
- ADAM12 (ADAM metallopeptidase domain 12)
- MIER1 (MIER1 transcriptional regulator)
- TMEM26 (transmembrane protein 26)
- LYLDT1 (lysosomal-lipid droplet tether 1)
- MPPED1 (metallophosphoesterase domain containing 1)
- SNX1 (sorting nexin 1)
- SMYD5 (SMYD family member 5)
- PPP1CB (protein phosphatase 1 catalytic subunit beta)
- PPARA (peroxisome proliferator activated receptor alpha)
- GRIA2 (glutamate ionotropic receptor AMPA type subunit 2)
- MOCS1 (molybdenum cofactor synthesis 1)
- ZNF655 (zinc finger protein 655)
- SLC4A7 (solute carrier family 4 member 7)
- STRA13
- GAB2 (GRB2 associated binding protein 2)
- ALDH1L2 (aldehyde dehydrogenase 1 family member L2)
- SYNCRIP (synaptotagmin binding cytoplasmic RNA interacting protein)
- TCF15 (transcription factor 15)
- MED1 (mediator complex subunit 1)
- TRABD2B (TraB domain containing 2B)
- PSMB2 (proteasome 20S subunit beta 2)
- SCAI (suppressor of cancer cell invasion)
- GAS7 (growth arrest specific 7)
- SKI (SKI proto-oncogene)
- SH3RF3 (SH3 domain containing ring finger 3)
- TMEM178B (transmembrane protein 178B)
- SYT2 (synaptotagmin 2)
- ENY2 (ENY2 transcription and export complex 2 subunit)
- AGFG1 (ArfGAP with FG repeats 1)
- NTN1 (netrin 1)
- STK17B (serine/threonine kinase 17b)
- NFIB (nuclear factor I B)
- PHC3 (polyhomeotic homolog 3)
- SPRY3 (sprouty RTK signaling antagonist 3)
- RRP15 (ribosomal RNA processing 15 homolog)
- ADCY1 (adenylate cyclase 1)
- NPTXR (neuronal pentraxin receptor)

Gene list: hsa-miR-2964a-5p
Link: http://www.targetscan.org/cgi-bin/targetscan/vert_70/targetscan.cgi?mirg=hsa-miR-2964a-5p
